Organism: Mus musculus
Source: Gene Ontology annotations
Aspect: molecular function
Evidence codes: IBA biological aspect of ancestor; IDA direct assay; IEA electronic annotation; IMP mutant phenotype; ISO sequence orthology; ISS sequence or structural similarity

Genes annotated directly (15):
- Aadac: enables, ISS; IEA; ISO
- Hdac1: enables, ISO; IEA
- Hdac10: enables, ISS; IBA; IEA; ISO
- Hdac2: enables, ISO
- Hdac3: enables, ISO; IEA
- Hdac6: enables, ISO; IEA
- Hdac8: enables, ISO
- Macrod1 (mono-ADP ribosylhydrolase 1): enables, IEA; ISO
- Macrod2 (mono-ADP ribosylhydrolase 2): enables, IEA; ISO
- Ndst1 (N-deacetylase/N-sulfotransferase (heparan glucosaminyl) 1): enables, IDA PMID:11087757; IBA
- Ndst2 (N-deacetylase/N-sulfotransferase (heparan glucosaminyl) 2): enables, IDA PMID:11087757; IBA
- Ndst3 (N-deacetylase/N-sulfotransferase (heparan glucosaminyl) 3): enables, IDA PMID:11087757; IBA
- Ndst4 (N-deacetylase/N-sulfotransferase (heparin glucosaminyl) 4): enables, IDA PMID:11087757; IBA
- Sirt1 (sirtuin 1): enables, IMP PMID:18004385; IDA (occurs in heart; has input UniProtKB:P11103) PMID:19470756; IEA; ISO
- Ydjc (YdjC homolog (bacterial)): enables, IBA

Further genes annotated to more specific terms (35):
Adprs, Amdhd2, Atxn3, Ces1a, Ces1b, Ces1c, Ces1d, Ces1e, Ces1f, Ces1g, Ces1h, Ces2a, Ces2b, Ces2c, Ces2e, Ces2f, Ces2g, Ces2h, Hdac11, Hdac4, Hdac5, Hdac7, Hdac9, Mier1, Mier2,
Mta2, Oard1, Pigl, Sirt2, Sirt3, Sirt4, Sirt5, Sirt6, Sirt7, Suds3

GO term: deacetylase activity
Catalysis of the hydrolysis of an acetyl group from a substrate molecule.
Identifier: GO:0019213
Parent terms: is a deacylase activity
Child terms with annotated genes: N-acetylglucosaminylphosphatidylinositol deacetylase activity (1); N-acetylglucosamine-6-phosphate deacetylase activity (1); protein lysine deacetylase activity (23); methylumbelliferyl-acetate deacetylase activity (15); acetylputrescine deacetylase activity (1); acetylspermidine deacetylase activity (1); N-acetylglucosamine deacetylase activity (4); O-acetyl-ADP-ribose deacetylase activity (4); heparan sulfate N-deacetylase activity (3)
